Organism: Mus musculus (genes given as human orthologs)
Source: Harmonizome dataset MPO Gene-Phenotype Associations
Set type: phenotype
Association: gene-phenotype associations from phenotyping studies of knockout mice
Measurement: association by various assays depending on phenotype

Genes (43):
- RBL2 (RB transcriptional corepressor like 2)
- IFT57 (intraflagellar transport 57)
- RTTN (rotatin)
- PTEN (phosphatase and tensin homolog)
- ANKRD11 (ankyrin repeat domain 11)
- PTPN12 (protein tyrosine phosphatase non-receptor type 12)
- PTK2 (protein tyrosine kinase 2)
- FLRT3 (fibronectin leucine rich transmembrane protein 3)
- MESP1 (mesoderm posterior bHLH transcription factor 1)
- POLG2 (DNA polymerase gamma 2, accessory subunit)
- ALG13 (ALG13 UDP-N-acetylglucosaminyltransferase subunit)
- HUS1 (HUS1 checkpoint clamp component)
- DNMT1 (DNA methyltransferase 1)
- SMAD5 (SMAD family member 5)
- DAP3 (death associated protein 3)
- FN1 (fibronectin 1)
- NR6A1 (nuclear receptor subfamily 6 group A member 1)
- RPS6KA6 (ribosomal protein S6 kinase A6)
- TXNRD1 (thioredoxin reductase 1)
- NUMB (NUMB endocytic adaptor protein)
- SLC34A2 (solute carrier family 34 member 2)
- KDM6A (lysine demethylase 6A)
- PSMD4 (proteasome 26S subunit ubiquitin receptor, non-ATPase 4)
- ZFAT (zinc finger and AT-hook domain containing)
- DYNC2LI1 (dynein cytoplasmic 2 light intermediate chain 1)
- DLG3 (discs large MAGUK scaffold protein 3)
- RNF111 (ring finger protein 111)
- CUBN (cubilin)
- HGS (hepatocyte growth factor-regulated tyrosine kinase substrate)
- SOX17 (SRY-box transcription factor 17)
- SLC31A1 (solute carrier family 31 member 1)
- WASL (WASP like actin nucleation promoting factor)
- POGLUT1 (protein O-glucosyltransferase 1)
- STK11 (serine/threonine kinase 11)
- SRD5A3 (steroid 5 alpha-reductase 3)
- PDGFRA (platelet derived growth factor receptor alpha)
- FURIN (furin, paired basic amino acid cleaving enzyme)
- PTPN11 (protein tyrosine phosphatase non-receptor type 11)
- PRKAR1A (protein kinase cAMP-dependent type I regulatory subunit alpha)
- ENPP2 (ectonucleotide pyrophosphatase/phosphodiesterase 2)
- FOXF1 (forkhead box F1)
- CRB2 (crumbs cell polarity complex component 2)
- USP9X (ubiquitin specific peptidase 9 X-linked)

Set: failure of initiation of embryo turning
failure to begin the axial rotation of the germ layers of the embryo during the primitive streak/early somite stage (Mammalian Phenotype Ontology, MP_0004180)
Link: http://www.informatics.jax.org/searches/Phat.cgi?id=MP:0004180
